Phenotype: increased susceptibility to weight gain
Species: Mus musculus
Database: Mouse Genome Informatics, Mammalian Phenotype annotations of single-gene genotypes
Description: greater increase in body weight over time when compared to the average increase in weight on the same diet, with equal energy (calorie) intake
Identifier: MP:0005455
Parent terms: is a abnormal susceptibility to weight gain
Child terms with annotated genes: increased susceptibility to age related obesity (27); increased susceptibility to diet-induced obesity (81)

Genes whose perturbation gives this phenotype (43):
- a (nonagouti): A<y>/a PMID:5468422; A<y>/A PMID:18172198
- Adipor1 (adiponectin receptor 1): Adipor1<tm1Dgen>/Adipor1<tm1Dgen> PMID:17327425
- Adrb3 (adrenergic receptor, beta 3): Adrb3<tm1Jpg>/Adrb3<tm1Jpg> PMID:9276726
- Alms1 (ALMS1, centrosome and basal body associated): Alms1<L2131X>/Alms1<L2131X> PMID:17206865
- Apoe (apolipoprotein E): Apoe<tm1Unc>/Apoe<tm1Unc> PMID:18344414
- Atxn2 (ataxin 2): Atxn2<tm1.1Aub>/Atxn2<tm1.1Aub> PMID:18250099
- Ccar2 (cell cycle activator and apoptosis regulator 2): Ccar2<tm1Dac>/Ccar2<tm1Dac> PMID:26074075
- Ccdc80 (coiled-coil domain containing 80): Ccdc80<tm1Ftrm>/Ccdc80<tm1Ftrm> PMID:22753645
- Celf4 (CUGBP, Elav-like family member 4): Celf4<Ff>/Celf4<+> PMID:17677002
- Ces1g (carboxylesterase 1G): Ces1g<tm1Reli>/Ces1g<tm1Reli> PMID:22806626
- Clspn (claspin): Clspn<tm1(KOMP)Vlcg>/Clspn<+> PMID:36240068
- Cpt1c (carnitine palmitoyltransferase 1c): Cpt1c<tm1Mdln>/Cpt1c<tm1Mdln> PMID:16651524
- Cyp19a1 (cytochrome P450, family 19, subfamily a, polypeptide 1): Cyp19a1<tm1Toda>/Cyp19a1<tm1Toda> PMID:12553872
- Cyp2c23 (cytochrome P450, family 2, subfamily c, polypeptide 23): Cyp2c23<Gt(OST85045)Lex>/Cyp2c23<Gt(OST85045)Lex> PMID:22184322
- Cyp4x1 (cytochrome P450, family 4, subfamily x, polypeptide 1): Cyp4x1<tm1.1Beld>/Cyp4x1<tm1.1Beld> PMID:29227996
- Drd3 (dopamine receptor D3): Drd3<tm1Stl>/Drd3<tm1Stl> PMID:15084447
- Dync1h1 (dynein cytoplasmic 1 heavy chain 1): Dync1h1<tm1.1Sjki>/Dync1h1<+> PMID:29379136
- Gpbar1 (G protein-coupled bile acid receptor 1): Gpbar1<tm1Ktan>/Gpbar1<tm1Ktan> PMID:17065403; Gpbar1<tm1Ktan>/Gpbar1<+> PMID:17065403
- Hdac4 (histone deacetylase 4): Hdac4<em1Hcu>/Hdac4<+> PMID:27884425
- Hdc (histidine decarboxylase): Hdc<tm1Nagy>/Hdc<tm1Nagy> PMID:12960041
- Hmgcs2 (3-hydroxy-3-methylglutaryl-Coenzyme A synthase 2): Hmgcs2<em1(IMPC)Tcp>/Hmgcs2<+> PMID:35421611
- Hrh3 (histamine receptor H3): Hrh3<tm1Kot>/Hrh3<tm1Kot> PMID:12488429
- Kdm3a (lysine (K)-specific demethylase 3A): Kdm3a<tm1.1Jsak>/Kdm3a<tm1.1Jsak> PMID:19624751
- Ldlr (low density lipoprotein receptor): Ldlr<tm1Her>/Ldlr<tm1Her> PMID:17960025
- Lepr (leptin receptor): Lepr<tm1Chua>/Lepr<tm1Chua> PMID:15389315; Lepr<tm1.2Chua>/Lepr<tm1.2Chua> PMID:15389315; Lepr<db-5J>/Lepr<db-5J> PMID:16123339; 2 more
- Mc4r (melanocortin 4 receptor): Mc4r<Glu3>/Mc4r<+> PMID:12955145; Mc4r<I194F>/Mc4r<I194F> PMID:16720677; Mc4r<I194F>/Mc4r<+> PMID:16720677; 3 more
- Mgat4a (mannoside acetylglucosaminyltransferase 4, isoenzyme A): Mgat4a<tm1.1Jxm>/Mgat4a<tm1.1Jxm> PMID:16377570
- Mir10b (microRNA 10b): Mir10b<em1Rosay>/Mir10b<em1Rosay> PMID:37723933
- Mrap2 (melanocortin 2 receptor accessory protein 2): Mrap2<tm1.1Maj>/Mrap2<tm1.1Maj> PMID:23869016
- Nmur2 (neuromedin U receptor 2): Nmur2<tm1.1Eege>/Nmur2<tm1.1Eege> PMID:19584200
- Nos3 (nitric oxide synthase 3, endothelial cell): Nos3<tm2.1Plh>/Nos3<tm2.1Plh> PMID:23291238
- Phb2 (prohibitin 2): Phb2<tm1Katz>/Phb2<+> PMID:15713652
- Ppargc1a (peroxisome proliferative activated receptor, gamma, coactivator 1 alpha): Ppargc1a<tm1Dpk>/Ppargc1a<tm1Dpk> PMID:15760270
- Ppp1r3a (protein phosphatase 1, regulatory subunit 3A): Ppp1r3a<tm1Ptwc>/Ppp1r3a<tm1Ptwc> PMID:12606498
- Prlhr (prolactin releasing hormone receptor): Prlhr<tm1Askr>/Prlhr<tm1Askr> PMID:14742914
- Pyy (peptide YY): Pyy<tm1Mws>/Pyy<tm1Mws> PMID:17920065
- Sat1 (spermidine/spermine N1-acetyl transferase 1): Sat1<tm1Alh>/Sat1<tm1Alh> PMID:17189273
- Selenom (selenoprotein M): Selenom<tm1(KOMP)Vlcg>/Selenom<tm1(KOMP)Vlcg> PMID:23880772
- Sim1 (single-minded family bHLH transcription factor 1): Sim1<tm1Fan>/Sim1<+> PMID:11448938
- Trp53inp1 (transformation related protein 53 inducible nuclear protein 1): Trp53inp1<tm1Acar>/Trp53inp1<tm1Acar> PMID:17242209
- Tub (TUB bipartite transcription factor): Tub<tm1Rok>/Tub<tm1Rok> PMID:10629044
- Zc3h4 (zinc finger CCCH-type containing 4): Zc3h4<KK>/Zc3h4<KK> PMID:15472465
- Zmpste24 (zinc metallopeptidase, STE24): Zmpste24<tm1Sgy>/Zmpste24<tm1Sgy> PMID:16484451

Further genes annotated to more specific terms (91):
- 2010003K11Rik (RIKEN cDNA 2010003K11 gene)
- Adipoq (adiponectin, C1Q and collagen domain containing)
- Adra1b (adrenergic receptor, alpha 1b)
- Aida (axin interactor, dorsalization associated)
- Akr1b7 (aldo-keto reductase family 1, member B7)
- Alkbh7 (alkB homolog 7)
- Ank2 (ankyrin 2, brain)
- Apoc3 (apolipoprotein C-III)
- Atp5if1 (ATP synthase inhibitory factor subunit 1)
- Bbs12 (Bardet-Biedl syndrome 12)
- Bbs4 (Bardet-Biedl syndrome 4)
- Bco1 (beta-carotene oxygenase 1)
- Bdnf (brain derived neurotrophic factor)
- Becn2 (beclin 2)
- C1ql4 (complement component 1, q subcomponent-like 4)
- C2cd5 (C2 calcium-dependent domain containing 5)
- Cartpt (CART prepropeptide)
- Cbl (Cbl proto-oncogene)
- Ccl2 (C-C motif chemokine ligand 2)
- Clock (clock circadian regulator)
- Cspg4 (chondroitin sulfate proteoglycan 4)
- Ctf1 (cardiotrophin 1)
- Ddit3 (DNA-damage inducible transcript 3)
- Dip2a (disco interacting protein 2 homolog A)
- Fabp2 (fatty acid binding protein 2, intestinal)
- Fdx2 (ferredoxin 2)
- Ffar4 (free fatty acid receptor 4)
- Fhip2b (FHF complex subunit HOOK interacting protein 2B)
- Fndc5 (fibronectin type III domain containing 5)
- Foxo1 (forkhead box O1)
- Fto (FTO alpha-ketoglutarate dependent dioxygenase)
- Gfral (GDNF family receptor alpha like)
- Ghrhr (growth hormone releasing hormone receptor)
- Gpr101 (G protein-coupled receptor 101)
- Gpr26 (G protein-coupled receptor 26)
- Gt(ROSA)26Sor (gene trap ROSA 26, Philippe Soriano)
- Hcrt (hypocretin)
- hlb349A
- hlb52
- Htr2c (5-hydroxytryptamine (serotonin) receptor 2C)
- Igf2bp2 (insulin-like growth factor 2 mRNA binding protein 2)
- Il18 (interleukin 18)
- Il1r1 (interleukin 1 receptor, type I)
- Lcn2 (lipocalin 2)
- Ldah (lipid droplet associated hydrolase)
- Leap2 (liver-expressed antimicrobial peptide 2)
- Lep (leptin)
- Letmd1 (LETM1 domain containing 1)
- Lta (lymphotoxin A)
- Mc3r (melanocortin 3 receptor)
- Mecp2 (methyl CpG binding protein 2)
- Mmp19 (matrix metallopeptidase 19)
- Ncor2 (nuclear receptor co-repressor 2)
- Nhlh2 (nescient helix loop helix 2)
- Nlrp3 (NLR family, pyrin domain containing 3)
- Npbwr1 (neuropeptides B/W receptor 1)
- Npffr2 (neuropeptide FF receptor 2)
- Npy5r (neuropeptide Y receptor Y5)
- Npy6r (neuropeptide Y receptor Y6)
- Ntrk2 (neurotrophic tyrosine kinase, receptor, type 2)
- Oma1 (OMA1 zinc metallopeptidase)
- Osmr (oncostatin M receptor)
- Pcsk1 (proprotein convertase subtilisin/kexin type 1)
- Pik3c2g (phosphatidylinositol-4-phosphate 3-kinase catalytic subunit type 2 gamma)
- Pnliprp1 (pancreatic lipase related protein 1)
- Pomc (pro-opiomelanocortin-alpha)
- Pon3 (paraoxonase 3)
- Ppara (peroxisome proliferator activated receptor alpha)
- Prdx5 (peroxiredoxin 5)
- Prkab2 (protein kinase, AMP-activated, beta 2 non-catalytic subunit)
- Prkag2 (protein kinase, AMP-activated, gamma 2 non-catalytic subunit)
- Prlh (prolactin releasing hormone)
- Prox1 (prospero homeobox 1)
- Ptgs2 (prostaglandin-endoperoxide synthase 2)
- Rapgef3 (Rap guanine nucleotide exchange factor (GEF) 3)
- Scg3 (secretogranin III)
- Serpina3c (serine (or cysteine) peptidase inhibitor, clade A, member 3C)
- Sirt3 (sirtuin 3)
- Slc30a8 (solute carrier family 30 (zinc transporter), member 8)
- Sln (sarcolipin)
- Snap25 (synaptosomal-associated protein 25)
- Sqstm1 (sequestosome 1)
- Sst (somatostatin)
- Tlr5 (toll-like receptor 5)
- Tmem18 (transmembrane protein 18)
- Tnf (tumor necrosis factor)
- Ubb (ubiquitin B)
- Vcp (valosin containing protein)
- Wdr13 (WD repeat domain 13)
- Wrn (Werner syndrome RecQ like helicase)
- Zeb1 (zinc finger E-box binding homeobox 1)
